# spondyloepimetaphyseal dysplasia with joint laxity type 1

Organism: Xenopus laevis
Source: Alliance of Genome Resources disease annotations
Evidence codes: IEA electronic annotation

A spondyloepimetaphyseal dysplasia with joint laxity characterized by vertebral abnormalities and ligamentous laxity that result in spinal misalignment and progressive severe kyphoscoliosis, thoracic asymmetry, and respiratory compromise that has material basis in homozygous or compound heterozygous mutation in the B3GALT6 gene on chromosome 1p36.33.

Associated genes (2):
- b3galt6.L (Beta-1,3-galactosyltransferase 6 L homeolog): implicated via orthology, IEA based on B3GALT6 (Hsa)
- b3galt6.S (Beta-1,3-galactosyltransferase 6 S homeolog): implicated via orthology, IEA based on B3GALT6 (Hsa)

Identifier: DOID:0112198
Synonyms: SEMDJL1; spondyloepimetaphyseal dysplasia with joint laxity type 1, with or without fractures
Parent terms: is a autosomal recessive disease; is a spondyloepimetaphyseal dysplasia with joint laxity
